DNA ligase activity
Candida dubliniensis CD36, Gene Ontology annotations

Catalysis of the formation of a phosphodiester bond between the 3'-hydroxyl group at the end of one DNA chain and the 5'-phosphate group at the end of another. This reaction requires an energy source such as ATP or NAD+.

Identifier: GO:0003909
Parent terms: is a ligase activity, forming phosphoric ester bonds; is a catalytic activity, acting on DNA
Aspect: molecular function
Evidence codes: IEA electronic annotation

Genes annotated directly (2):
- LIG4 (DNA ligase (ATP)): enables, IEA
- CD36_80760 (DNA ligase (ATP)): enables, IEA
